# Tinnitus

Organism: Rattus norvegicus
Source: Rat Genome Database disease ontology annotations
Evidence codes: IEP expression pattern; IMP mutant phenotype; ISO sequence orthology

A nonspecific symptom of hearing disorder characterized by the sensation of buzzing, ringing, clicking, pulsations, and other noises in the ear. Objective tinnitus refers to noises generated from within the ear or adjacent structures that can be heard by other individuals. The term subjective tinnitus is used when the sound is audible only to the affected individual. Tinnitus may occur as a manifestation of COCHLEAR DISEASES; VESTIBULOCOCHLEAR NERVE DISEASES; INTRACRANIAL HYPERTENSION; CRANIOCEREBRAL TRAUMA; and other conditions.

Genes annotated directly (180):
- Ctnna1: ISO from ClinVar PMID:28492532
- Gjb2: ISO from ClinVar PMID:10376574
- Prdm16 (PR/SET domain 16): ISO from ClinVar PMID:24033266
- Mitf: ISO from ClinVar PMID:25741868
- Plekhg5 (pleckstrin homology and RhoGEF domain containing G5): ISO from ClinVar PMID:25741868
- Fbn2: ISO from ClinVar PMID:24033266
- mt-Atp6: ISO from ClinVar PMID:25741868
- Col3a1: ISO from ClinVar PMID:17576681
- Nod2: ISO from ClinVar PMID:11385576
- Gucy2e (guanylate cyclase 2E): ISO from ClinVar PMID:10951519
- Eln: ISO from ClinVar PMID:10942104
- Ryr2: ISO from ClinVar PMID:23861362
- Stk11: ISO from ClinVar PMID:25741868
- Polg: ISO from ClinVar PMID:15477547
- Slc39a13: ISO from ClinVar PMID:28492532
- Afg3l2 (AFG3 like matrix AAA peptidase subunit 2): ISO from ClinVar PMID:20725928
- Cdh23: ISO from ClinVar PMID:28492532
- Ift74: ISO from ClinVar PMID:28492532
- Kdm5b: ISO from ClinVar PMID:28492532
- Pepd: ISO from ClinVar PMID:12384772
- Rint1: ISO from ClinVar PMID:25741868
- Tlk2: ISO from ClinVar PMID:28492532
- Spg11: ISO from ClinVar PMID:18079167
- Mefv: ISO from ClinVar PMID:10090880
- Ptprq: ISO from ClinVar PMID:25741868
- Mrpl3 (mitochondrial ribosomal protein L3): ISO from ClinVar PMID:28492532
- Chrna3: ISO from ClinVar PMID:25741868
- Tbk1 (TANK-binding kinase 1): ISO from ClinVar PMID:25700176
- Cr2: ISO from ClinVar PMID:28492532
- Hcn4: ISO from ClinVar PMID:25741868
- Csgalnact1: ISO from ClinVar PMID:28492532
- Col1a1 (collagen type I alpha 1 chain): ISO from ClinVar PMID:16786509
- Plod3: ISO from ClinVar PMID:28492532
- Men1: ISO from ClinVar PMID:22936661
- Nlrp3: ISO from ClinVar PMID:11687797
- Pccb: ISO from ClinVar PMID:28492532
- Mpz: ISO from ClinVar PMID:12805115
- Col11a1: ISO from ClinVar PMID:28492532
- Card11: ISO from ClinVar PMID:28492532
- Adamts2: ISO from ClinVar PMID:28492532
- Brca2: ISO from ClinVar PMID:10882858
- Aldh18a1: ISO from ClinVar PMID:28492532
- Dennd2b: ISO from ClinVar PMID:25741868
- Chat: ISO from ClinVar PMID:28492532
- Rps20: ISO from ClinVar PMID:17576681
- Yars2 (tyrosyl-tRNA synthetase 2): ISO from ClinVar PMID:25741868
- Tbx1 (T-box transcription factor 1): ISO from ClinVar PMID:28492532
- Tnfrsf13b: ISO from ClinVar PMID:16007086
- Prkar1a: ISO from ClinVar PMID:25741868
- Mrtfa: ISO from ClinVar PMID:28492532
- Cftr: ISO from ClinVar PMID:11186891
- Smad3: ISO from ClinVar PMID:25741868
- Dctn1: ISO from ClinVar PMID:28492532
- Cps1: ISO from ClinVar PMID:21120950
- Gars1: ISO from ClinVar PMID:28492532
- Myo7a: ISO from ClinVar PMID:18181211
- Myh11: ISO from ClinVar PMID:25741868
- Cars2: ISO from ClinVar PMID:28492532
- Blm: ISO from ClinVar PMID:25741868
- Cubn (cubilin): ISO from ClinVar PMID:25741868
- Spata7: ISO from ClinVar PMID:25741868
- Otog: ISO from ClinVar PMID:24033266
- Fbn1: ISO from ClinVar PMID:10486319
- Msh2: ISO from ClinVar PMID:25741868
- Cyc1 (cytochrome c-1): ISO from ClinVar PMID:28492532
- Gfm2: ISO from ClinVar PMID:28492532
- Sdha (succinate dehydrogenase complex flavoprotein subunit A): ISO from ClinVar PMID:28492532
- Neb: ISO from ClinVar PMID:25205138
- Mpdz: ISO from ClinVar PMID:28492532
- Sptlc2: ISO from ClinVar PMID:25741868
- Coasy: ISO from ClinVar PMID:25741868
- Mylk: ISO from ClinVar PMID:25741868
- Aire: ISO from ClinVar PMID:18682433
- Ryr3: ISO from ClinVar PMID:28492532
- Mc4r: ISO from ClinVar PMID:18559663
- Tert: ISO from ClinVar PMID:15814878
- Dnah11: ISO from ClinVar PMID:25741868
- Prx: ISO from ClinVar PMID:28492532
- Alk: ISO from ClinVar PMID:25741868
- Ltbp2: ISO from ClinVar PMID:28492532
- Slc26a4: ISO from ClinVar PMID:10190331
- Vps13b (vacuolar protein sorting 13 homolog B): ISO from ClinVar PMID:28492532
- Pmm2: ISO from ClinVar PMID:10386614
- Rfxank: ISO from ClinVar PMID:28492532
- Rabgap1: ISO from ClinVar PMID:25741868
- Brip1: ISO from ClinVar PMID:16280053
- Pfkm: ISO from ClinVar PMID:25741868
- Med12: ISO from ClinVar PMID:28492532
- Lig4: ISO from ClinVar PMID:28492532
- Nadk2: ISO from ClinVar PMID:28492532
- Eno3: ISO from ClinVar PMID:25741868
- Nlrp12: ISO from ClinVar PMID:28492532
- Ntrk1: ISO from ClinVar PMID:25741868
- Opa3 (outer mitochondrial membrane lipid metabolism regulator OPA3): ISO from ClinVar PMID:25741868
- Nf1: ISO from ClinVar PMID:25741868
- Syne2: ISO from ClinVar PMID:28492532
- Bard1: ISO from ClinVar PMID:24033266
- Col1a2: ISO from ClinVar PMID:12362985
- Grin2a: IEP PMID:24092407
- Ret: ISO from ClinVar PMID:25741868
- Mme: ISO from ClinVar PMID:25741868
- Tnfrsf1a: ISO from ClinVar PMID:10199409
- Myh6: ISO from ClinVar PMID:28492532
- Cacna1g: ISO from ClinVar PMID:25741868
- Diaph1: ISO from ClinVar PMID:28492532
- Axin2: ISO from ClinVar PMID:21472303
- Brat1: ISO from ClinVar PMID:26467025
- Gfer: ISO from ClinVar PMID:25741868
- Cep152: ISO from ClinVar PMID:18414213
- Cacna1h (calcium voltage-gated channel subunit alpha1 H): ISO from ClinVar PMID:15048902
- Mcph1 (microcephalin 1): ISO from ClinVar PMID:28492532
- Chek2: ISO from ClinVar PMID:10617473
- Col4a5: ISO from ClinVar PMID:11223851
- Abca4: ISO from ClinVar PMID:11017087
- Scn9a (sodium voltage-gated channel alpha subunit 9): ISO from ClinVar PMID:28492532
- Mccc2: ISO from ClinVar PMID:25741868
- Sacs (sacsin molecular chaperone): ISO from ClinVar PMID:19779133
- Tmprss3: ISO from ClinVar PMID:16283880
- Ryr1: ISO from ClinVar PMID:25741868
- Siae: ISO from ClinVar PMID:17576681
- Tnxb: ISO from ClinVar PMID:25741868
- Nsd1: ISO from ClinVar PMID:15942875
- Plec (plectin): ISO from ClinVar PMID:25741868
- Col11a2 (collagen type XI alpha 2 chain): ISO from ClinVar PMID:28492532
- mt-Co1: ISO from ClinVar PMID:15647368
- Septin9: ISO from ClinVar PMID:16186812
- Il4r (interleukin 4 receptor): ISO PMID:16280132
- Ears2: ISO from ClinVar PMID:22492562
- Col4a1: ISO from ClinVar PMID:17078022
- Dsp: ISO from ClinVar PMID:25741868
- Pcnt: ISO from ClinVar PMID:28492532
- Atp2a1: ISO from ClinVar PMID:28492532
- Flna: ISO from ClinVar PMID:25741868
- Col12a1: ISO from ClinVar PMID:25741868
- Dscaml1: ISO from ClinVar PMID:28492532
- Atm: ISO from ClinVar PMID:17344846
- Tgfbr2: ISO from ClinVar PMID:25741868
- Bmpr1a: ISO from ClinVar PMID:25741868
- Kit: ISO from ClinVar PMID:25741868
- Apc: ISO from ClinVar PMID:25741868
- Mpo: ISO from ClinVar PMID:15108282
- Elp1: ISO from ClinVar PMID:28492532
- Nefh: ISO from ClinVar PMID:17576681
- Runx1: ISO from ClinVar PMID:23753029
- Bdnf: IEP PMID:18524887 | severity, ISO PMID:22281446
- Cdk5rap2: ISO from ClinVar PMID:27391121
- Dmd: ISO from ClinVar PMID:25741868
- Arc: IEP PMID:18524887
- Bicd2: ISO from ClinVar PMID:28492532
- Slc2a10: ISO from ClinVar PMID:17935213
- Tapt1 (transmembrane anterior posterior transformation 1): ISO from ClinVar PMID:28492532
- Zswim6: ISO from ClinVar PMID:28492532
- Tnf: IEP PMID:24092407
- Stat1: ISO from ClinVar PMID:28492532
- Tmem126b: ISO from ClinVar PMID:25741868
- Dsg2: ISO from ClinVar PMID:23861362
- Ep300: ISO from ClinVar PMID:28492532
- Ank2: ISO from ClinVar PMID:23861362
- Zfp469: ISO from ClinVar PMID:28492532
- Lrsam1 (leucine rich repeat and sterile alpha motif containing 1): ISO from ClinVar PMID:25741868
- Abat: treatment, IMP PMID:17221143
- Notch1: ISO from ClinVar PMID:28492532
- Pdgfra: ISO from ClinVar PMID:25741868
- Pole: ISO from ClinVar PMID:24033266
- Loxhd1: ISO from ClinVar PMID:24033266
- Hadha: ISO from ClinVar PMID:10352164
- Clcn1: ISO from ClinVar PMID:10430417
- Mpi: ISO from ClinVar PMID:28492532
- Synj1: ISO from ClinVar PMID:28492532
- Chrnb2: ISO from ClinVar PMID:26467025
- Scn10a: ISO from ClinVar PMID:28492532
- Pik3cd (phosphatidylinositol-4,5-bisphosphate 3-kinase, catalytic subunit delta): ISO from ClinVar PMID:25741868
- Alms1: ISO from ClinVar PMID:28492532
- Lzts1: ISO from ClinVar PMID:28492532
- Npr2 (natriuretic peptide receptor 2): ISO from ClinVar PMID:28492532
- Col5a1: ISO from ClinVar PMID:25741868
- Dock8: ISO from ClinVar PMID:28492532
- Kcnh2: ISO from ClinVar PMID:10973849
- Clrn2: ISO from ClinVar PMID:25741868
- Col9a3: ISO from ClinVar PMID:25741868

Genes annotated directly: ISO from ClinVar (18):
Ank3 Ash1l Chd8 Coq8b Dhx29 Emilin1 Gabra6 Gfap Hnrnpu Hspb1 Lrp5 Ltbp4 Matr3 Pc Prkg1 Ptch1 Son Utrn

Identifier: DOID:9001733
Synonyms: clicking tinnitus; Leudet's Tinnitus; Leudet Tinnitus; Noise Induced Tinnitus; Objective Tinnitus; Pulsatile Tinnitus
Parent terms: is a Hearing Disorders
